sequestering of triglyceride (GO:0030730)
Mus musculus, miEAA, GO Annotations indirect mature

microRNAs (21):
mmu-miR-1195, mmu-miR-122-5p, mmu-miR-223-3p, mmu-miR-5135, mmu-miR-1896, mmu-miR-5101, mmu-miR-706, mmu-miR-3082-5p, mmu-miR-351-5p, mmu-miR-804, mmu-miR-759, mmu-miR-155-5p, mmu-miR-1199-5p, mmu-miR-3089-5p, mmu-miR-709, mmu-miR-125b-5p, mmu-miR-693-3p, mmu-miR-298-5p, mmu-miR-19a-3p, mmu-miR-139-5p, mmu-miR-296-3p
